GO term: taurine transmembrane transport
Species: Escherichia coli K-12
Database: Gene Ontology annotations
Description: The directed movement of taurine into, out of or within a cell, or between cells, by means of some agent such as a transporter or pore.
Identifier: GO:0015734
Parent terms: is a alkanesulfonate transmembrane transport; is a nitrogen compound transport
Aspect: biological process
Evidence codes: EXP inferred from experiment; IEA electronic annotation; IMP mutant phenotype

Genes annotated directly (3):
- tauA (taurine ABC transporter periplasmic binding protein): acts upstream of or within, IMP PMID:10781534
- tauB (taurine ABC transporter ATP binding subunit): acts upstream of or within, EXP PMID:10781534
- tauC (taurine ABC transporter membrane subunit): acts upstream of or within, EXP PMID:10781534

Complexes and other annotated entities (1):
- Taurine ABC transporter complex: involved in, IEA
